Phenotype: abnormal chromosome morphology, indistinct DNA
Species: Schizosaccharomyces pombe
Database: PomBase single-locus phenotype annotations
Description: A physical cellular phenotype observed in the vegetative growth phase of the life cycle in which DNA is not visible in a distinct structure corresponding to the nucleus, but is instead diffuse or not visible at all.
Identifier: FYPO:0004515
Synonyms: abnormal chromosome morphology, indistinct DNA during vegetative growth
Parent terms: is a abnormal chromosome morphology during vegetative growth

Genes whose perturbation gives this phenotype (2):
- ptc1 (serine/threonine protein phosphatase PP2C catalytic subunit Ptc1): ptc1delta (deletion, microscopy) PMID:25552606
- new13 (protein new13): new13delta (deletion, microscopy) PMID:25552606
